GO term: H4/H2A histone acetyltransferase complex
Species: Arabidopsis thaliana
Database: Gene Ontology annotations
Description: A multisubunit complex that catalyzes the acetylation of histones H4 and H2A.
Identifier: GO:0043189
Synonyms: H4/H2A HAT complex
Parent terms: is a H4 histone acetyltransferase complex
Child terms with annotated genes: NuA4 histone acetyltransferase complex (20)
Aspect: cellular component
Evidence codes: IEA electronic annotation

Genes annotated directly (1):
- AT1G26470 (chromatin modification-like protein): part of, IEA

Further genes annotated to more specific terms (19):
- ARP4 (actin-related protein 4)
- HAM1
- GAS41 (YEATS family protein)
- AT4G37280 (MRG family protein)
- AT4G14385 (histone acetyltransferase subunit NuA4-domain protein)
- AT1G79020 (Enhancer of polycomb-like transcription factor protein)
- AT2G17930 (Phosphatidylinositol 3- and 4-kinase family protein with FAT domain-containing protein)
- HAM2
- AT3G24870 (Helicase/SANT-associated, DNA binding protein)
- TAF14 (TBP-associated factor 14)
- AT4G36080 (phosphotransferases/inositol or phosphatidylinositol kinase)
- AT3G24880 (Helicase/SANT-associated, DNA binding protein)
- AT5G04670 (Enhancer of polycomb-like transcription factor protein)
- AT4G32620 (Enhancer of polycomb-like transcription factor protein)
- AT2G44430 (DNA-binding bromodomain-containing protein)
- AT2G47210 (myb-like transcription factor family protein)
- AT1G02740 (MRG family protein)
- AT1G16690 (Enhancer of polycomb-like transcription factor protein)
- ING2 (PHD finger protein-like protein)
